nucleosome
Xenopus laevis, Gene Ontology annotations

A complex comprised of DNA wound around a multisubunit core and associated proteins, which forms the primary packing unit of DNA into higher order structures.

Identifier: GO:0000786
Parent terms: is a protein-DNA complex; part of chromatin
Aspect: cellular component
Evidence codes: IDA direct assay; IEA electronic annotation

Genes annotated directly (4):
- h2axl.S (H2AX variant histone like S homeolog): part of, IDA PMID:28475873; IEA
- h2bc11.S (H2B clustered histone 11 S homeolog): part of, IDA PMID:28475873; IEA
- h3c14.L (H3 clustered histone 14 L homeolog): part of, IDA PMID:28475873; IEA
- h4c1.L (H4 clustered histone 1 L homeolog): part of, IDA PMID:28475873; IEA

Genes annotated directly: part of, IEA (29):
abtb3.L, XB5900552.L, h2az1.L, cenpa.L, h1-8.S, h2ac17.L, h3c8.S, macroh2a2.L, kat6a.S, h1-10.S, h2ax.L, macroh2a1.L, h1-0.L, h2aj.S, h1-8.L, h2ax.2.S, shprh.S, h3-3a.L, h2ax.2.L, h3-5.L, h2ac7.S, h1-0.S, macroh2a2.S, h2ax.S, XB5731801.S,
h1-6.L, sos1.L, h3-5.S, h2ac1.S
